GO term: negative regulation of forebrain neuron differentiation
Species: Mus musculus
Database: Gene Ontology annotations
Description: Any process that stops, prevents or reduces the frequency, rate or extent of forebrain neuron differentiation.
Identifier: GO:2000978
Parent terms: is a negative regulation of neuron differentiation; is a regulation of forebrain neuron differentiation
Regulates: negatively regulates forebrain neuron differentiation
Aspect: biological process
Evidence codes: IEA electronic annotation; IMP mutant phenotype; ISO sequence orthology; ISS sequence or structural similarity

Genes annotated directly (4):
- Hes5 (hes family bHLH transcription factor 5): involved in, ISO
- B2m (beta-2 microglobulin): involved in, IMP (occurs in hippocampal neuron) PMID:26147761; IEA; ISO
- Ptger3 (prostaglandin E receptor 3 (subtype EP3)): involved in, ISO
- Hes1 (hes family bHLH transcription factor 1): involved in, ISS; ISO; IEA
